norepinephrine transport
Homo sapiens, Harmonizome dataset GO Biological Process Annotations 2023

The directed movement of norepinephrine into, out of or within a cell, or between cells, by means of some agent such as a transporter or pore. Norepinephrine (3,4-dihydroxyphenyl-2-aminoethanol) is a hormone secreted by the adrenal medulla and a neurotransmitter in the sympathetic peripheral nervous system and in some tracts of the CNS. It is also the biosynthetic precursor of epinephrine. (Gene Ontology, GO_0015874)

Link: http://amigo.geneontology.org/amigo/term/GO_0015874
Set type: biological process
Association: gene-biological process associations from curated gene annotations
Measurement: association by literature curation

Genes (7):
SLC6A3, SLC29A3, SLC22A1, SLC6A2, SLC22A2, SLC29A4, SLC22A3
